LHX4 (LIM homeobox 4)
Homo sapiens, ChEA3 tissue library, fibroblast

Content: genes co-expressed with the factor in samples of this tissue

Co-expressed genes (300):
AC006499.3, AC006499.6, SLC39A2, MRPS18BP2, BCAR1P2, SLC29A2, CTD-2503O16.3, RP11-748L13.7, RP11-748L13.2, TRBV11-3, YY1P2, AC006466.5, DOC2GP, RP11-126M14.1, RP11-292K15.2, RP11-98P2.1, DGAT2L6, RP11-244K5.6, BMS1P3, RP11-479F13.1, USF1P1, SPATA8, ERICH6B, PEX5L, RP11-295B17.6,
HMGB3P32, RP11-19P22.2, HNRNPA3P9, RPL30P3, HTR1F, GNPATP, ECT2L, RP11-179D22.1, RP11-353H3.1, KRT8P48, RP11-353N4.5, NLRP14, RP11-524L6.2, SLC26A7, OLFM5P, ENPP7P1, ATG3P1, RPL17P40, MYRFL, RP11-1415C14.4, AC007677.2, MARK2P4, L3MBTL1, ANKRD7, RP11-886H22.1,
ITIH2, SFXN2, CSNK1A1P1, LINGO3, SHANK2, ZNF286A, SHMT1P1, NKPD1, COLGALT2, RP11-478C6.6, CASP1P2, SGK3, VIL1, GOLGA8O, AC016727.3, USF3, AC006116.22, ODAD2P1, UQCRC2P1, UGT3A1, NMD3P2, SKAP1, RP11-478C6.5, HMGB3P9, RP11-308D16.1,
PSD2, CEACAMP7, PPP1R15B, GNRHR2P1, RP11-629P16.1, TPTE2P6, AC080002.1, RP11-712C19.1, JMJD1C, MC5R, INTS2, RP1-102G20.2, RP11-144O23.22, KB-1562D12.2, DCAF16, ERVW-1, FAM228B, HMGB1P28, SRGAP1, XGY1, OR7E5P, PCDHGB9P, CYP4Z1, RABGAP1L, INTU,
FSIP2, HPSE2, RPL12P20, AC126365.1, BLOC1S6, PAPOLG, ZNF675, ADAMTSL3, KIAA1328, MBD5, GTF2A1L, RPL7AP4, XX-FW81066F1.2, KB-67B5.12, ZNF812P, IPPK, TMEM182, RP11-1396O13.1, RPS15AP27, ESCO1, RP11-10O17.1, MLLT10, SPDYE2, MORC4, CBX5,
PIK3C2B, SACK1F, LCLAT1, ATP10B, PPP1R3B, GOLGA2P5, IGSF1, DCAF13P2, AC068134.10, NOPCHAP1, MTND2P33, REL, SDHDP1, ZNF789, LRP6, PKD1L1, TET3, PCDHA4, DCAF4L1, TMEM212, FUBP1, TBL1XR1, TIGD1, AP000344.4, RP11-136H13.2,
CCDC125, ORC4, LDHAL6CP, SOCS5P4, ANAPC1, TP53TG3D, AL590235.1, RP11-646I6.3, AL023806.1, RAPGEF2, UGT8, FAM241A, CNN2P6, POLR2CP1, FSIP1, FTO, SULT1C5P, SFT2D2, AC008072.1, FRK, SPMIP2, KYNU, PARP15, RP11-1042B17.2, DUSP19,
L2HGDH, NUMB, ASB3, PCDH11X, POGZ, RP11-197P3.1, ANXA10, NAIP, EEF1A1P3, SMG1, INO80D, SHPRH, TMEM74B, RICTOR, HMGCR, NIM1K, RPS4XP19, AC006116.14, MROH8, TMPRSS11CP, AC017081.1, AC017081.3, NFYAP1, SOX13, STK33,
CYSLTR1, CFAP69, POU2F1, SH3BGR, CTD-2554C21.2, EML4, RPS17P13, LRRTM4, AKR1B15, RMND5A, HELB, HNRNPRP1, TSSC2, MAP4K3, SYT8, GPR171, MAEL, TET1, RP11-153M7.3, RC3H1, LBHD1, EYS, TMEM45A, MISFA, MYORG,
CFAP54, C4BPB, RAD17P2, UNC80, MBNL3, CYCSP24, ATCAY, CDH23, SLC39A10, ABI2, EFCAB7, TRIM33, ODF2L, DOP1A, SECISBP2, CYP3A5, NPM1P36, RP11-386M24.4, LRIG2, KPNA5, TTC23L, GSG1, WDPCP, SULT1B1, CEP95,
GLIPR1L2, FAM91A3P, HECW1, RNF217, ACVR2B, RPS12P27, RAB3C, B3GAT1, SLC10A7, STARD8, KCNE2, RPL3P11, MIPOL1, LRBA, FGD4, SLC10A6, ATP9B, DDX47, BAZ2B, KANSL1, RBM33, CHD7, MCM9, SULT1A2, ZNF587,
AC009506.2, RP11-9J18.1, ZC3H11D, PRRC2C, RAET1G, ANKHD1, TTC19, KRT18P5, PDZD8, FZD3, CHRNA10, ACTR3C, DENND10, HTN1, CHST6, ZCCHC8, AC105342.1, ALOX12P2, HERC2P5, ZBTB39, CECR2, WDR19, RP11-462D18.2, TBC1D8B, C9orf85
